Organism: Homo sapiens
Source: Harmonizome dataset TISSUES Text-mining Tissue Protein Expression Evidence Scores
Set type: tissue
Association: protein-tissue associations from automated text-mining of biomedical literature
Measurement: association by text-mining

Genes (148):
- MMP13 (matrix metallopeptidase 13)
- MMP1 (matrix metallopeptidase 1)
- ADAMTS4 (ADAM metallopeptidase with thrombospondin type 1 motif 4)
- ACAN (aggrecan)
- CSAG1 (chondrosarcoma associated gene 1)
- SOX9 (SRY-box transcription factor 9)
- COL2A1 (collagen type II alpha 1 chain)
- LRCH1 (leucine rich repeats and calponin homology domain containing 1)
- MMP3 (matrix metallopeptidase 3)
- IL1B (interleukin 1 beta)
- ZNF253 (zinc finger protein 253)
- ADAMTS3 (ADAM metallopeptidase with thrombospondin type 1 motif 3)
- HS6ST3 (heparan sulfate 6-O-sulfotransferase 3)
- ZNF43 (zinc finger protein 43)
- ADAMTS5 (ADAM metallopeptidase with thrombospondin type 1 motif 5)
- PRRC2A (proline rich coiled-coil 2A)
- SRPX (sushi repeat containing protein X-linked)
- P3H2 (prolyl 3-hydroxylase 2)
- LAYN (layilin)
- COL11A2 (collagen type XI alpha 2 chain)
- BAX (BCL2 associated X, apoptosis regulator)
- COL11A2P1 (collagen type XI alpha 2 pseudogene 1)
- BCL2L1 (BCL2 like 1)
- GPR78 (G protein-coupled receptor 78)
- CNMD (chondromodulin)
- NR4A3 (nuclear receptor subfamily 4 group A member 3)
- MCRIP2 (MAPK regulated corepressor interacting protein 2)
- MYBPH (myosin binding protein H)
- MAP3K5 (mitogen-activated protein kinase kinase kinase 5)
- MTAP (methylthioadenosine phosphorylase)
- HS6ST2 (heparan sulfate 6-O-sulfotransferase 2)
- CDKN2A (cyclin dependent kinase inhibitor 2A)
- CSAG2 (CSAG family member 2)
- CSAG3 (CSAG family member 3)
- RAB38 (RAB38, member RAS oncogene family)
- ZNF331 (zinc finger protein 331)
- BCL3 (BCL3 transcription coactivator)
- HDAC9 (histone deacetylase 9)
- HS6ST1 (heparan sulfate 6-O-sulfotransferase 1)
- NR4A2 (nuclear receptor subfamily 4 group A member 2)
- COL10A1 (collagen type X alpha 1 chain)
- CASP9 (caspase 9)
- RUNX2 (RUNX family transcription factor 2)
- JUN (Jun proto-oncogene, AP-1 transcription factor subunit)
- RGCC (regulator of cell cycle)
- NR4A1 (nuclear receptor subfamily 4 group A member 1)
- FGFRL1 (fibroblast growth factor receptor like 1)
- ADGRG1 (adhesion G protein-coupled receptor G1)
- MMP2 (matrix metallopeptidase 2)
- HSP90B1 (heat shock protein 90 beta family member 1)
- ZBTB7A (zinc finger and BTB domain containing 7A)
- TNF (tumor necrosis factor)
- C1S (complement C1s)
- SULF2 (sulfatase 2)
- XYLT1 (xylosyltransferase 1)
- PDCD5 (programmed cell death 5)
- ADAMTS9 (ADAM metallopeptidase with thrombospondin type 1 motif 9)
- MIR192 (microRNA 192)
- MIR96 (microRNA 96)
- VAMP8 (vesicle associated membrane protein 8)
- MMP9 (matrix metallopeptidase 9)
- BMP2 (bone morphogenetic protein 2)
- FURIN (furin, paired basic amino acid cleaving enzyme)
- CASP3 (caspase 3)
- MIA (MIA SH3 domain containing)
- MMP14 (matrix metallopeptidase 14)
- IL1A (interleukin 1 alpha)
- IFI16 (interferon gamma inducible protein 16)
- CTAG2 (cancer/testis antigen 2)
- TP53 (tumor protein p53)
- SMAD2 (SMAD family member 2)
- IL10RA (interleukin 10 receptor subunit alpha)
- MIR10B (microRNA 10b)
- MAP3K7 (mitogen-activated protein kinase kinase kinase 7)
- OSM (oncostatin M)
- STAT1 (signal transducer and activator of transcription 1)
- ADAM28 (ADAM metallopeptidase domain 28)
- IKBKB (inhibitor of nuclear factor kappa B kinase subunit beta)
- ZNF501 (zinc finger protein 501)
- ZNF763 (zinc finger protein 763)
- ZNF629 (zinc finger protein 629)
- SULF1 (sulfatase 1)
- ZNF569 (zinc finger protein 569)
- ZNF44 (zinc finger protein 44)
- PLAU (plasminogen activator, urokinase)
- AKT1 (AKT serine/threonine kinase 1)
- ETV5 (ETS variant transcription factor 5)
- PRAME (PRAME nuclear receptor transcriptional regulator)
- MAPK8 (mitogen-activated protein kinase 8)
- ZNF436 (zinc finger protein 436)
- BCL6B (BCL6B transcription repressor)
- HHAT (hedgehog acyltransferase)
- PTGS2 (prostaglandin-endoperoxide synthase 2)
- EIF2AK3 (eukaryotic translation initiation factor 2 alpha kinase 3)
- CORIN (corin, serine peptidase)
- SPINT1 (serine peptidase inhibitor, Kunitz type 1)
- S100A1 (S100 calcium binding protein A1)
- ANXA5 (annexin A5)
- CD44 (CD44 molecule (IN blood group))
- CCN2 (cellular communication network factor 2)
- CUX1 (cut like homeobox 1)
- MET (MET proto-oncogene, receptor tyrosine kinase)
- COL1A1 (collagen type I alpha 1 chain)
- TNC (tenascin C)
- FGFR3 (fibroblast growth factor receptor 3)
- LDHA (lactate dehydrogenase A)
- TIMP3 (TIMP metallopeptidase inhibitor 3)
- RECK (reversion inducing cysteine rich protein with kazal motifs)
- TIMP1 (TIMP metallopeptidase inhibitor 1)
- CDK4 (cyclin dependent kinase 4)
- IDH1 (isocitrate dehydrogenase (NADP(+)) 1)
- CCND1 (cyclin D1)
- HGF (hepatocyte growth factor)
- TGFB1 (transforming growth factor beta 1)
- ADAMTS1 (ADAM metallopeptidase with thrombospondin type 1 motif 1)
- TOB1 (transducer of ERBB2, 1)
- MMP8 (matrix metallopeptidase 8)
- CRYAA (crystallin alpha A)
- CRLF1 (cytokine receptor like factor 1)
- MIR145 (microRNA 145)
- ENDOG (endonuclease G)
- GRIN2D (glutamate ionotropic receptor NMDA type subunit 2D)
- TGFB3 (transforming growth factor beta 3)
- BCAN (brevican)
- EFNA5 (ephrin A5)
- PPARG (peroxisome proliferator activated receptor gamma)
- MDM2 (MDM2 proto-oncogene)
- PTBP1 (polypyrimidine tract binding protein 1)
- RARRES2 (retinoic acid receptor responder 2)
- MTOR (mechanistic target of rapamycin kinase)
- NPS (neuropeptide S)
- APOD (apolipoprotein D)
- CASP8 (caspase 8)
- PARP1 (poly(ADP-ribose) polymerase 1)
- FGF9 (fibroblast growth factor 9)
- MAP2K3 (mitogen-activated protein kinase kinase 3)
- ERN1 (endoplasmic reticulum to nucleus signaling 1)
- SRY (sex determining region Y)
- HDAC3 (histone deacetylase 3)
- CEBPB (CCAAT enhancer binding protein beta)
- RXRA (retinoid X receptor alpha)
- CASP6 (caspase 6)
- CCN1 (cellular communication network factor 1)
- PTHLH (parathyroid hormone like hormone)
- ADIPOR2 (adiponectin receptor 2)
- B3GAT2 (beta-1,3-glucuronyltransferase 2)
- TNFRSF11B (TNF receptor superfamily member 11b)
- TIMP2 (TIMP metallopeptidase inhibitor 2)

Set: chondrosarcoma cell line
